GO term: secretion by lung epithelial cell involved in lung growth
Species: Rattus norvegicus
Database: Gene Ontology annotations
Description: The controlled release of liquid by a lung epithelial cell that contributes to an increase in size of the lung as part of its development.
Identifier: GO:0061033
Parent terms: is a secretion by cell; part of lung growth
Aspect: biological process
Evidence codes: IEA electronic annotation; ISO sequence orthology

Genes annotated directly (3):
- Fgf10 (fibroblast growth factor 10): involved in, IEA; ISO
- Fgf7 (fibroblast growth factor 7): involved in, ISO
- Tmem38b (transmembrane protein 38B): acts upstream of or within, ISO
